Brevibacillus brevis NBRC 100599: curated Gene Ontology annotations
Source: UniProt-GOA
Evidence codes: ISS sequence or structural similarity

aminopeptidase activity (molecular function, GO:0004177)
- pip (Proline iminopeptidase): enables, ISS

glycerol kinase activity (molecular function, GO:0004370)
- glpK (Glycerol kinase): enables, ISS

glycerol metabolic process (biological process, GO:0006071)
- glpK: involved in, ISS
